Organism: Arabidopsis thaliana
Source: Gene Ontology annotations
Aspect: molecular function
Evidence codes: IBA biological aspect of ancestor; IMP mutant phenotype

Genes annotated directly (2):
- UVI4-LIKE (UV-B-insensitive 4-like protein): enables, IMP PMID:22899078; IBA
- UVI4 (uv-b-insensitive 4): enables, IBA

GO term: ubiquitin ligase inhibitor activity
Binds to and stops, prevents or reduces the activity of a ubiquitin ligase.
Identifier: GO:1990948
Parent terms: is a ubiquitin-protein transferase inhibitor activity
